Organism: Homo sapiens
Source: Enrichr library Enrichr Users Contributed Lists 2020
Set type: gene lists contributed by users
Resource: https://maayanlab.cloud/Enrichr

Genes (27):
- AATF (apoptosis antagonizing transcription factor)
- AIFM3 (AIF family member 3)
- AP1M2 (adaptor related protein complex 1 subunit mu 2)
- CCDC27 (coiled-coil domain containing 27)
- CCNF (cyclin F)
- CLDN2 (claudin 2)
- ETFB (electron transfer flavoprotein subunit beta)
- FLYWCH1 (FLYWCH-type zinc finger 1)
- HSD17B1 (hydroxysteroid 17-beta dehydrogenase 1)
- ITIH5 (inter-alpha-trypsin inhibitor heavy chain 5)
- KIAA1217 (KIAA1217)
- KRTAP9-2 (keratin associated protein 9-2)
- KRTAP9-3 (keratin associated protein 9-3)
- KRTAP9-4 (keratin associated protein 9-4)
- KRTAP9-6 (keratin associated protein 9-6)
- KRTAP9-7 (keratin associated protein 9-7)
- KRTAP9-8 (keratin associated protein 9-8)
- KRTAP9-9 (keratin associated protein 9-9)
- LRRC23 (leucine rich repeat containing 23)
- NR1D1 (nuclear receptor subfamily 1 group D member 1)
- OTOG (otogelin)
- PIGQ (phosphatidylinositol glycan anchor biosynthesis class Q)
- PIGX (phosphatidylinositol glycan anchor biosynthesis class X)
- PSMB8 (proteasome 20S subunit beta 8)
- REXO4 (RNA exonuclease 4)
- SDR39U1 (short chain dehydrogenase/reductase family 39U member 1)
- ZNF142 (zinc finger protein 142)

Set: variants related to male infertility
